# nad binding

Organism: Homo sapiens
Source: Harmonizome dataset GO Molecular Function Annotations 2015
Set type: molecular function

Genes (49):
ADH4, ALDH1A3, ALDH9A1, AOX1, BDH2, CRYL1, CRYZ, CTBP1, CTBP2, CYB5R3, GAPDH, GAPDHS, GLUD1, GLYR1, GPD1, GPD1L, GRHPR, HADH, HADHA, HADHB, HIBADH, HPGD, HSD11B2, IDH1, IDH2,
IDH3A, IDH3B, IDH3G, LDHB, MDH1, ME1, ME2, ME3, NDUFS2, NDUFV1, NNT, PARP1, PHGDH, QDPR, SIRT1, SIRT2, SIRT3, SIRT4, SIRT5, SIRT6, SIRT7, SORD, UGDH, UXS1

Link: http://amigo.geneontology.org/amigo/term/GO:0051287
